maternal sterile (part 2 of 2)
Caenorhabditis elegans, WormBase phenotype annotations

Animals produce no or very few embryos as a result of experimental treatment. This is in contrast to sterility due to genetic perturbations (maternal effect sterility).

Identifier: WBPhenotype:0000689
Synonyms: Reduced fecundity of injected worm
Parent terms: is a hermaphrodite sterile
Child terms with annotated genes: sterile F0 48 hours post injection (1)

Genes whose perturbation gives this phenotype, continued:
- Y102A11A.3: (RNAi) WBPaper00004651
- ppfr-2: (RNAi) WBPaper00004651
- fem-3: (RNAi) WBPaper00005599
- unc-45 (UNC-45/Cro1/She4 central domain-containing protein): (RNAi) WBPaper00005654
- nra-2: (RNAi) WBPaper00004651
- edg-1: (RNAi) WBPaper00006395
- cct-7: (RNAi) WBPaper00005654; (RNAi) WBPaper00024497; (RNAi) WBPaper00025054
- C36A4.4 (putative UDP-N-acetylglucosamine pyrophosphorylase): (RNAi) WBPaper00004651; (RNAi) WBPaper00005599; (RNAi) WBPaper00005654
- mcm-6: (RNAi) WBPaper00005654
- arf-5: (RNAi) WBPaper00006395; (RNAi) WBPaper00024631
- vab-10: (RNAi) WBPaper00006395
- srpa-68: (RNAi) WBPaper00005654; (RNAi) WBPaper00006395; (RNAi) WBPaper00024497; 1 more
- let-92: (RNAi) WBPaper00024497
- F23B12.7: (RNAi) WBPaper00024925
- pars-1: (RNAi) WBPaper00004403; (RNAi) WBPaper00005654; (RNAi) WBPaper00025054
- npr-34: (RNAi) WBPaper00004651; (RNAi) WBPaper00024497
- dcp-66: (RNAi) WBPaper00024497
- twk-47: (RNAi) WBPaper00006395
- C03H5.10: (RNAi) WBPaper00004540; (RNAi) WBPaper00006395
- F21D9.2: (RNAi) WBPaper00004651
- erfa-1: (RNAi) WBPaper00005654; (RNAi) WBPaper00025054
- mau-2: (RNAi) WBPaper00024925
- act-3 (Actin-3): (RNAi) WBPaper00006395; (RNAi) WBPaper00024320
- nsun-1: (RNAi) WBPaper00005599
- Y48B6A.25: (RNAi) WBPaper00024497
- W10C8.17: (RNAi) WBPaper00024497
- vps-45: (RNAi) WBPaper00004651
- nol-53 (Ribosome biogenesis protein NOP53): (RNAi) WBPaper00024497
- mdt-17: (RNAi) WBPaper00006395; (RNAi) WBPaper00025054
- T05G5.17: (RNAi) WBPaper00005654; (RNAi) WBPaper00004769; (RNAi) WBPaper00024497; 1 more
- pnk-1: (RNAi) WBPaper00004402
- cel-1: (RNAi) WBPaper00024497
- his-46: (RNAi) WBPaper00006395
- ints-5: (RNAi) WBPaper00024497
- pbs-3 (Proteasome subunit beta type-3): (RNAi) WBPaper00005654
- F15D3.4: (RNAi) WBPaper00004651
- mrpl-4: (RNAi) WBPaper00024497
- fib-1: (RNAi) WBPaper00005599; (RNAi) WBPaper00005654
- perm-1: (RNAi) WBPaper00005599
- cmtr-1: (RNAi) WBPaper00024497
- chs-1: (RNAi) WBPaper00004540; (RNAi) WBPaper00005599; (RNAi) WBPaper00004769; 2 more
- cdc-6 (Cell division control protein): (RNAi) WBPaper00024925
- rps-5: (RNAi) WBPaper00005654; (RNAi) WBPaper00006395
- ccf-1: (RNAi) WBPaper00004540; (RNAi) WBPaper00024497; (RNAi) WBPaper00026675
- F58F12.1: (RNAi) WBPaper00024497
- deb-1 (Vinculin): (RNAi) WBPaper00024497
- copb-1: (RNAi) WBPaper00005654; (RNAi) WBPaper00025054
- lpd-2 (LiPid Depleted): (RNAi) WBPaper00005599
- oac-27: (RNAi) WBPaper00006395
- oma-1: (RNAi) WBPaper00005198
- F53E4.2: (RNAi) WBPaper00024497
- rad-23 (UV excision repair protein RAD23): (RNAi) WBPaper00004651
- Y65B4A.9: (RNAi) WBPaper00006395
- cbd-1: (RNAi) WBPaper00005599; (RNAi) WBPaper00005654; (RNAi) WBPaper00004769; 2 more
- ncbp-2: (RNAi) WBPaper00024497
- ect-2: (RNAi) WBPaper00005654; (RNAi) WBPaper00024497
- unc-112 (Protein unc-112): (RNAi) WBPaper00024497
- ama-1: (RNAi) WBPaper00004651
- B0250.7: (RNAi) WBPaper00005654
- idha-1: (RNAi) WBPaper00024497
- F27C1.4: (RNAi) WBPaper00004651; (RNAi) WBPaper00024497
- nsf-1: (RNAi) WBPaper00004651; (RNAi) WBPaper00006395; (RNAi) WBPaper00025054
- rpl-23: (RNAi) WBPaper00004403; (RNAi) WBPaper00005654
- rps-6 (Small ribosomal subunit protein eS6): (RNAi) WBPaper00004651; (RNAi) WBPaper00025054
- wah-1: (RNAi) WBPaper00024497
- trpp-3: (RNAi) WBPaper00025054
- sftb-1: (RNAi) WBPaper00005654
- rpl-12: (RNAi) WBPaper00004540; (RNAi) WBPaper00005654; (RNAi) WBPaper00006395
- pha-1: (RNAi) WBPaper00024215
- Y48B6A.13: (RNAi) WBPaper00024497
- eif-2beta: (RNAi) WBPaper00006395; (RNAi) WBPaper00024497
- arl-5: (RNAi) WBPaper00024631
- iars-1: (RNAi) WBPaper00025054
- kin-19: (RNAi) WBPaper00024497
- top-1: (RNAi) WBPaper00004689
- his-66: (RNAi) WBPaper00006395
- his-33: (RNAi) WBPaper00006395
- ifet-1: (RNAi) WBPaper00004651; (RNAi) WBPaper00004403; (RNAi) WBPaper00005599; 1 more
- vhl-1: (RNAi) WBPaper00024497
- K02F3.2: (RNAi) WBPaper00004651
- suf-1: (RNAi) WBPaper00024497
- nars-1: (RNAi) WBPaper00004651; (RNAi) WBPaper00004402; (RNAi) WBPaper00006395
- inx-14: (RNAi) WBPaper00006395
- B0412.6: (RNAi) WBPaper00004403; (RNAi) WBPaper00005654
- F17C11.14: (RNAi) WBPaper00005654
- R151.11: (RNAi) WBPaper00005654
- let-413 (PDZ domain-containing protein;Protein Scribble homolog let-413): (RNAi) WBPaper00024497
- dpy-27: (RNAi) WBPaper00005599
- sca-1: (RNAi) WBPaper00004651; (RNAi) WBPaper00004403; (RNAi) WBPaper00005654; 4 more
- erp-44.1: (RNAi) WBPaper00006395
- taf-4 (Transcription initiation factor TFIID subunit 4): (RNAi) WBPaper00006395
- snr-7: (RNAi) WBPaper00024497; (RNAi) WBPaper00025054
- rpb-6: (RNAi) WBPaper00004651
- F31E3.6 (uncharacterized protein): (RNAi) WBPaper00004403
- ZK1098.2: (RNAi) WBPaper00024497
- kel-3: (RNAi) WBPaper00024925
- act-5: (RNAi) WBPaper00004651; (RNAi) WBPaper00006395; (RNAi) WBPaper00024320
- snrp-200: (RNAi) WBPaper00024497
- C16A3.6: (RNAi) WBPaper00024497
- his-57: (RNAi) WBPaper00006395
- rars-1: (RNAi) WBPaper00004403; (RNAi) WBPaper00005599; (RNAi) WBPaper00005654; 1 more
- rpl-23A.2: (RNAi) WBPaper00024497; (RNAi) WBPaper00025054; (RNAi) WBPaper00024924
- mam-4: (RNAi) WBPaper00004651
- perm-3 (ER membrane protein complex subunit 4): (RNAi) WBPaper00025054
- mdt-9 (Guanine nucleotide exchange factor MSS4): (RNAi) WBPaper00004651
- rpl-11.1 (Large ribosomal subunit protein uL5A): (RNAi) WBPaper00004540; (RNAi) WBPaper00005599; (RNAi) WBPaper00024497; 1 more
- rpl-22: (RNAi) WBPaper00005654; (RNAi) WBPaper00024497
- apl-1: (RNAi) WBPaper00024497
- sds-22: (RNAi) WBPaper00024497
- scav-3: (RNAi) WBPaper00024497
- rrn-1.2: (RNAi) WBPaper00004540
- ucr-1: (RNAi) WBPaper00025054
- gtf-2H1: (RNAi) WBPaper00024497
- copa-1: (RNAi) WBPaper00006395; (RNAi) WBPaper00025054
- C17C3.11: (RNAi) WBPaper00005487
- C43E11.9: (RNAi) WBPaper00024497
- trcs-2: (RNAi) WBPaper00005599
- nspb-3: (RNAi) WBPaper00005654; (RNAi) WBPaper00006395
- copg-1: (RNAi) WBPaper00004651; (RNAi) WBPaper00005654; (RNAi) WBPaper00006395; 1 more
- mir-798: (RNAi) WBPaper00004651
- T01C3.11: (RNAi) WBPaper00005654; (RNAi) WBPaper00006395
- pbs-2: (RNAi) WBPaper00006395
- cir-1: (RNAi) WBPaper00024497
- zmp-2: (RNAi) WBPaper00005654
- spcs-3: (RNAi) WBPaper00005654; (RNAi) WBPaper00024497
- nspb-4: (RNAi) WBPaper00005654; (RNAi) WBPaper00006395
- rps-15A: (RNAi) WBPaper00004403
- syx-5: (RNAi) WBPaper00005654; (RNAi) WBPaper00024497
- ngp-1: (RNAi) WBPaper00024497
- C03D6.1: (RNAi) WBPaper00024924
- spg-7: (RNAi) WBPaper00004651; (RNAi) WBPaper00004402; (RNAi) WBPaper00006395; 1 more
- Y47G6A.36: (RNAi) WBPaper00004651; (RNAi) WBPaper00024497
- cdl-1: (RNAi) WBPaper00024497
- etc-1: (RNAi) WBPaper00004651
- pcf-11: (RNAi) WBPaper00005654
- linc-109: (RNAi) WBPaper00006395
- rrn-1.1 (18S ribosomal RNA): (RNAi) WBPaper00004540
- eef-1G: (RNAi) WBPaper00004540; (RNAi) WBPaper00005654
- rpl-18A: (RNAi) WBPaper00004540; (RNAi) WBPaper00005654; (RNAi) WBPaper00006395
- cyb-3: (RNAi) WBPaper00024497
- eif-1: (RNAi) WBPaper00024497; (RNAi) WBPaper00025054
- C45G9.11: (RNAi) WBPaper00025054
- snr-1: (RNAi) WBPaper00005654; (RNAi) WBPaper00006395; (RNAi) WBPaper00024497
- atp-2: (RNAi) WBPaper00005654; (RNAi) WBPaper00024944
- syx-18 (t-SNARE coiled-coil homology domain-containing protein): (RNAi) WBPaper00025054
- rpt-2: (RNAi) WBPaper00005599
- unc-71: (RNAi) WBPaper00025054
- ani-2: (RNAi) WBPaper00004651
- F53G12.12: (RNAi) WBPaper00006395
- atrn-1: (RNAi) WBPaper00004651
- F53E4.1: (RNAi) WBPaper00024497
- atln-1: (RNAi) WBPaper00025054
- ribo-1: (RNAi) WBPaper00024497
- cyk-7: (RNAi) WBPaper00005654
- fmo-3: (RNAi) WBPaper00004651
- W07E6.5: (RNAi) WBPaper00005599
- fau-1: (RNAi) WBPaper00025054
- xpo-2: (RNAi) WBPaper00006395
- chs-2: (RNAi) WBPaper00004651
- mma-1: (RNAi) WBPaper00024497
- cct-1: (RNAi) WBPaper00004651; (RNAi) WBPaper00005654; (RNAi) WBPaper00006395; 1 more
- use-1: (RNAi) WBPaper00006395
- copb-2: (RNAi) WBPaper00005654; (RNAi) WBPaper00006395; (RNAi) WBPaper00025054
- gas-1: (RNAi) WBPaper00024497
- ekl-1: (RNAi) WBPaper00004403
- F15E6.9: (RNAi) WBPaper00004651
- lmn-1: (RNAi) WBPaper00006395
- F57B9.3: (RNAi) WBPaper00004403
- npp-10: (RNAi) WBPaper00005654
- his-61: (RNAi) WBPaper00006395
- gld-3: (RNAi) WBPaper00005566
- ephx-1: (RNAi) WBPaper00024497
- rnr-1: (RNAi) WBPaper00005654; (RNAi) WBPaper00024497
- pat-10 (EF-hand domain-containing protein): (RNAi) WBPaper00005654; (RNAi) WBPaper00024497; (RNAi) WBPaper00024681
- orc-1: (RNAi) WBPaper00024925
- asb-1 (ATP synthase F(0) complex subunit B1, mitochondrial): (RNAi) WBPaper00004769; (RNAi) WBPaper00024497; (RNAi) WBPaper00024944
- eat-3: (RNAi) WBPaper00005599
- rps-9: (RNAi) WBPaper00004651; (RNAi) WBPaper00005654; (RNAi) WBPaper00006395; 1 more
- pap-1: (RNAi) WBPaper00004651; (RNAi) WBPaper00024497
- hpo-29: (RNAi) WBPaper00024497
- gck-1 (Germinal center kinase 1;non-specific serine/threonine protein kinase): (RNAi) WBPaper00025054
- lin-45: (RNAi) WBPaper00004651; (RNAi) WBPaper00025054
- his-56 (Histone H4): (RNAi) WBPaper00006395
- let-765: (RNAi) WBPaper00004651; (RNAi) WBPaper00004403
- mrps-18C: (RNAi) WBPaper00024497
- daf-41: (RNAi) WBPaper00004651
- fat-6: (RNAi) WBPaper00006395
- pas-6: (RNAi) WBPaper00004540; (RNAi) WBPaper00005654
- eri-6: (RNAi) WBPaper00004651
- ekl-4 (DNA methyltransferase 1-associated protein 1): (RNAi) WBPaper00006395
- perm-4: (RNAi) WBPaper00004651; (RNAi) WBPaper00025054
- gfat-1: (RNAi) WBPaper00005599; (RNAi) WBPaper00004769; (RNAi) WBPaper00006395; 2 more
- nath-10: (RNAi) WBPaper00006395; (RNAi) WBPaper00024925
- nol-10: (RNAi) WBPaper00024497
- ttll-5: (RNAi) WBPaper00004651
- rsl-24D1: (RNAi) WBPaper00025054; (RNAi) WBPaper00024924
- athp-1: (RNAi) WBPaper00024497
- his-63: (RNAi) WBPaper00006395
- ima-3: (RNAi) WBPaper00005654
- T19D12.2: (RNAi) WBPaper00004651
- F48G7.5: (RNAi) WBPaper00004651
- F27C1.2: (RNAi) WBPaper00024497
- nop-1: (RNAi) WBPaper00024497
- copd-1: (RNAi) WBPaper00004403; (RNAi) WBPaper00005654; (RNAi) WBPaper00006395; 1 more
- H06I04.8: (RNAi) WBPaper00004403; (RNAi) WBPaper00005654; (RNAi) WBPaper00006395; 1 more
- cap-1 (F-actin-capping protein subunit alpha): (RNAi) WBPaper00004651; (RNAi) WBPaper00005599
- grh-1: (RNAi) WBPaper00006395
- rps-18: (RNAi) WBPaper00005654; (RNAi) WBPaper00006395; (RNAi) WBPaper00025054
- air-1: (RNAi) WBPaper00004651
- tag-335: (RNAi) WBPaper00024497
- eftu-2: (RNAi) WBPaper00005654
- bath-44: (RNAi) WBPaper00004651
- syf-3: (RNAi) WBPaper00005654
- pcn-1: (RNAi) WBPaper00005599
- anr-7: (RNAi) WBPaper00004651
- lin-29 (C2H2-type domain-containing protein;Zinc finger transcription factor lin-29): (RNAi) WBPaper00024497
- C49C3.11: (RNAi) WBPaper00004651
- chdh-1 (Glucose-methanol-choline oxidoreductase N-terminal domain-containing protein): (RNAi) WBPaper00004651
- Y105C5A.1: (RNAi) WBPaper00004651
- timm-23: (RNAi) WBPaper00024497
- Y54H5A.2: (RNAi) WBPaper00025054
- ent-2: (RNAi) WBPaper00024337
- F29G6.1: (RNAi) WBPaper00004651
- Y106G6H.14: (RNAi) WBPaper00005599
- eif-3.D: (RNAi) WBPaper00005654; (RNAi) WBPaper00024497
- W09C3.4: (RNAi) WBPaper00024497
- mek-2: (RNAi) WBPaper00004402; (RNAi) WBPaper00025054
- rde-3: (RNAi) WBPaper00024925
- Y62E10A.23: (RNAi) WBPaper00004651
- rho-1: (RNAi) WBPaper00024497
- rrsr-1: (RNAi) WBPaper00005654
- nol-56: (RNAi) WBPaper00005599; (RNAi) WBPaper00024497
- inx-9: (RNAi) WBPaper00006395; (RNAi) WBPaper00024497
- nmt-1: (RNAi) WBPaper00005654
- rps-13: (RNAi) WBPaper00005654; (RNAi) WBPaper00006395
- pas-7: (RNAi) WBPaper00024925
- phb-2: (RNAi) WBPaper00024497
- rrp-1: (RNAi) WBPaper00024497
- rike-1: (RNAi) WBPaper00005654; (RNAi) WBPaper00006395
- sars-1: (RNAi) WBPaper00006395
- Y23H5B.5: (RNAi) WBPaper00024497
- F37C12.14: (RNAi) WBPaper00025054
- dlst-1: (RNAi) WBPaper00024497
- nud-1: (RNAi) WBPaper00005599
- pqn-83: (RNAi) WBPaper00024497
- mep-1: (RNAi) WBPaper00005338
- pas-1: (RNAi) WBPaper00024925
- rpn-3: (RNAi) WBPaper00005599; (RNAi) WBPaper00005654
- rpl-35: (RNAi) WBPaper00004403; (RNAi) WBPaper00005654
- F57B9.8: (RNAi) WBPaper00024497
- ZK512.2: (RNAi) WBPaper00024497
- his-58: (RNAi) WBPaper00006395
- dop-5: (RNAi) WBPaper00004651
- his-48: (RNAi) WBPaper00006395
- scc-3: (RNAi) WBPaper00024497; (RNAi) WBPaper00006112
- abcf-1: (RNAi) WBPaper00024497
- K08C9.2: (RNAi) WBPaper00004651
- fbxb-72: (RNAi) WBPaper00004651; (RNAi) WBPaper00005487
- C55F2.3: (RNAi) WBPaper00004651
- tcer-1: (RNAi) WBPaper00005599
- pri-2: (RNAi) WBPaper00024497
- mrg-1: (RNAi) WBPaper00005292; (RNAi) WBPaper00026615
- rpl-30: (RNAi) WBPaper00006395; (RNAi) WBPaper00024497
- ints-4: (RNAi) WBPaper00004651
- K07F5.14: (RNAi) WBPaper00005599
- C14C10.8: (RNAi) WBPaper00024497
- R151.13: (RNAi) WBPaper00005654
- vha-1: (RNAi) WBPaper00004403; (RNAi) WBPaper00005654; (RNAi) WBPaper00006395; 1 more
- eri-7: (RNAi) WBPaper00004651
- agns-1: (RNAi) WBPaper00025054
- ptd-2: (RNAi) WBPaper00004651
- F22D6.16 (ncRNA): (RNAi) WBPaper00024497
- cpi-2: (RNAi) WBPaper00004651
- him-1: (RNAi) WBPaper00006395
- eif-3.C: (RNAi) WBPaper00025054
- F55A3.2: (RNAi) WBPaper00004651
- phka-1: (RNAi) WBPaper00025054
- Y106G6H.6: (RNAi) WBPaper00024925
- T12C9.7: (RNAi) WBPaper00004651
- hsp-12.2: (RNAi) WBPaper00025054
- isp-1: (RNAi) WBPaper00004651
- F26D10.24: (RNAi) WBPaper00006395
- F22D6.8: (RNAi) WBPaper00004403
- E03H4.8: (RNAi) WBPaper00004402; (RNAi) WBPaper00006395; (RNAi) WBPaper00025054; 1 more
- prp-21: (RNAi) WBPaper00024497
- tfg-1: (RNAi) WBPaper00006395; (RNAi) WBPaper00025054
- snx-14: (RNAi) WBPaper00004651
- xnd-1: (RNAi) WBPaper00004769
- C05C8.7: (RNAi) WBPaper00005654
- rpl-24: (RNAi) WBPaper00004402; (RNAi) WBPaper00006395; (RNAi) WBPaper00024924
- iff-2 (Eukaryotic translation initiation factor 5A-2): (RNAi) WBPaper00024497; (RNAi) WBPaper00006466
- C28A5.t2: (RNAi) WBPaper00025054
- fum-1: (RNAi) WBPaper00024497
- nssp-34: (RNAi) WBPaper00025054
- ned-8: (RNAi) WBPaper00025054
- hmr-1: (RNAi) WBPaper00006395
- R12E2.17: (RNAi) WBPaper00004651; (RNAi) WBPaper00006395
- ZC376.8: (RNAi) WBPaper00004651
- icd-2: (RNAi) WBPaper00024497
- pkc-3 (Protein kinase C-like 3): (RNAi) WBPaper00024497
- fbxa-215: (RNAi) WBPaper00004651
- F59A2.5: (RNAi) WBPaper00024925
- T05C12.8: (RNAi) WBPaper00004651
- rps-26: (RNAi) WBPaper00004540; (RNAi) WBPaper00006395
- spr-3: (RNAi) WBPaper00004651
- paf-2: (RNAi) WBPaper00004651
- nep-1: (RNAi) WBPaper00004651
- rpoa-2: (RNAi) WBPaper00024497
- rpl-15: (RNAi) WBPaper00005654
- nmy-2: (RNAi) WBPaper00005599; (RNAi) WBPaper00005654; (RNAi) WBPaper00006395; 1 more
- Y92C3B.4: (RNAi) WBPaper00024497
- aco-2: (RNAi) WBPaper00005654
- ilys-4: (RNAi) WBPaper00004651
- F17C11.15: (RNAi) WBPaper00005654
- rpl-4: (RNAi) WBPaper00004540; (RNAi) WBPaper00004402; (RNAi) WBPaper00024370
- mcm-3AP: (RNAi) WBPaper00024497
- pat-6: (RNAi) WBPaper00024497
- cog-1: (RNAi) WBPaper00005610
- ptr-2: (RNAi) WBPaper00005599
- lam-1: (RNAi) WBPaper00005654
- emg-1: (RNAi) WBPaper00024925
- hpl-2: (RNAi) WBPaper00005176
- F26G1.1: (RNAi) WBPaper00004651
- hcp-3: (RNAi) WBPaper00005654
- snr-4 (putative small nuclear ribonucleoprotein Sm D2): (RNAi) WBPaper00005654
- tln-1: (RNAi) WBPaper00006395
- rpb-5: (RNAi) WBPaper00024497
- ral-1 (small monomeric GTPase): (RNAi) WBPaper00025054
- col-131: (RNAi) WBPaper00004651
- scc-1: (RNAi) WBPaper00004651; (RNAi) WBPaper00024497
- pqn-80: (RNAi) WBPaper00005654
- mir-8205: (RNAi) WBPaper00024925
- prpf-4 (Serine/threonine-protein kinase PRP4 homolog): (RNAi) WBPaper00024497
- uaf-1: (RNAi) WBPaper00024497
- sec-24.1: (RNAi) WBPaper00005654; (RNAi) WBPaper00006395; (RNAi) WBPaper00025054
- F10G2.2: (RNAi) WBPaper00024497
- cdc-42: (RNAi) WBPaper00024497
- rpl-6: (RNAi) WBPaper00005654
- mpk-1: (RNAi) WBPaper00004403; (RNAi) WBPaper00005654; (RNAi) WBPaper00025054
- par-2 (RING-type domain-containing protein): (RNAi) WBPaper00004651
- R01B10.3: (RNAi) WBPaper00004651
- skr-1: (RNAi) WBPaper00004540
- nsph-1.1 (Nematode Specific Peptide family): (RNAi) WBPaper00024497
- pbs-4: (RNAi) WBPaper00004540; (RNAi) WBPaper00006395
- smgl-1: (RNAi) WBPaper00006395; (RNAi) WBPaper00025054
- unc-59: (RNAi) WBPaper00024925
- lam-2: (RNAi) WBPaper00005654
- let-805: (RNAi) WBPaper00005654; (RNAi) WBPaper00006395
- pas-4: (RNAi) WBPaper00006395
- trr-1: (RNAi) WBPaper00013412
- K11H12.13 (ncRNA): (RNAi) WBPaper00005654
- F19B6.1: (RNAi) WBPaper00024497
- egg-4: (RNAi) WBPaper00004651; (RNAi) WBPaper00005599; (RNAi) WBPaper00005654; 3 more
- inf-1: (RNAi) WBPaper00004403
- nsun-2: (RNAi) WBPaper00006395
- egl-43: (RNAi) WBPaper00024497
- K04C2.5: (RNAi) WBPaper00024497
- nxt-1: (RNAi) WBPaper00024497
- atad-3: (RNAi) WBPaper00005599
- mdt-15: (RNAi) WBPaper00005654; (RNAi) WBPaper00024497
- cdk-5: (RNAi) WBPaper00024925
- C07H6.10: (RNAi) WBPaper00005599; (RNAi) WBPaper00005654; (RNAi) WBPaper00004769
- dss-1: (RNAi) WBPaper00024497
- tnc-2: (RNAi) WBPaper00024497
- B0280.17: (RNAi) WBPaper00024497
- nspb-5: (RNAi) WBPaper00005654; (RNAi) WBPaper00006395
- dcaf-13: (RNAi) WBPaper00024497
- tba-1: (RNAi) WBPaper00025054
- rpl-11.2: (RNAi) WBPaper00025054
- mir-353: (RNAi) WBPaper00004402; (RNAi) WBPaper00006395; (RNAi) WBPaper00024924
- rps-20: (RNAi) WBPaper00006395
- ule-1 (Chitin-binding type-2 domain-containing protein): (RNAi) WBPaper00004651
- crim-1: (RNAi) WBPaper00004651
- rpl-5 (Large ribosomal subunit protein uL18): (RNAi) WBPaper00004540; (RNAi) WBPaper00005654; (RNAi) WBPaper00006395
- rps-16: (RNAi) WBPaper00005654; (RNAi) WBPaper00006395
- cdc-5L: (RNAi) WBPaper00004651
- egl-45: (RNAi) WBPaper00004403; (RNAi) WBPaper00005654; (RNAi) WBPaper00006395; 1 more
- eef-1A.1: (RNAi) WBPaper00004540; (RNAi) WBPaper00004651; (RNAi) WBPaper00024497
- thoc-2: (RNAi) WBPaper00004651
- hda-1: (RNAi) WBPaper00005214; (RNAi) WBPaper00005931
- xnp-1: (RNAi) WBPaper00024322
- C46F11.4: (RNAi) WBPaper00024497
- ran-3: (RNAi) WBPaper00024497
- attf-2: (RNAi) WBPaper00005599
- exos-9: (RNAi) WBPaper00005654
- let-2: (RNAi) WBPaper00004651
- dyn-1: (RNAi) WBPaper00025054
- K07C5.10: (RNAi) WBPaper00024497
- act-2: (RNAi) WBPaper00006395; (RNAi) WBPaper00024320
- vab-15: (RNAi) WBPaper00004651
- crn-1: (RNAi) WBPaper00024497
- C53H9.2 (Large subunit GTPase 1 homolog): (RNAi) WBPaper00024497
- F42C5.9: (RNAi) WBPaper00005654; (RNAi) WBPaper00006395
- rpn-1: (RNAi) WBPaper00005654; (RNAi) WBPaper00006395; (RNAi) WBPaper00028730
- act-4: (RNAi) WBPaper00006395; (RNAi) WBPaper00024320
- his-59: (RNAi) WBPaper00006395
- hsp-90: (RNAi) WBPaper00004540; (RNAi) WBPaper00025054
- nhr-23: (RNAi) WBPaper00025054
- rpb-11: (RNAi) WBPaper00005599
- sly-1: (RNAi) WBPaper00004403; (RNAi) WBPaper00005654; (RNAi) WBPaper00006395; 1 more
- tpxl-1: (RNAi) WBPaper00006395
- F53F10.7: (RNAi) WBPaper00004651
- plc-1: (RNAi) WBPaper00005654; (RNAi) WBPaper00006395
- nstp-4: (RNAi) WBPaper00025054
- timm-17B.1 (putative mitochondrial import inner membrane translocase subunit tim-17B.1): (RNAi) WBPaper00024497
- tmem-132: (RNAi) WBPaper00004651
- F53E2.2: (RNAi) WBPaper00024497
- txdc-9: (RNAi) WBPaper00025054
- D1007.20: (RNAi) WBPaper00004402; (RNAi) WBPaper00006395; (RNAi) WBPaper00024924
- pmlr-1: (RNAi) WBPaper00004402
- let-502: (RNAi) WBPaper00006395
- Y47G6A.14: (RNAi) WBPaper00004651; (RNAi) WBPaper00024497
- aps-3: (RNAi) WBPaper00006395
- ntl-4: (RNAi) WBPaper00025054
- rpl-17 (Large ribosomal subunit protein uL22): (RNAi) WBPaper00005654; (RNAi) WBPaper00006395
- iff-1: (RNAi) WBPaper00005654; (RNAi) WBPaper00004769; (RNAi) WBPaper00024497; 1 more
- B0025.8: (RNAi) WBPaper00006395
- yars-1: (RNAi) WBPaper00025054
- R09F10.3: (RNAi) WBPaper00004651
- C25D7.10: (RNAi) WBPaper00004651
- cyc-1 (Cytochrome c domain-containing protein): (RNAi) WBPaper00024497
- dars-1: (RNAi) WBPaper00004540; (RNAi) WBPaper00004403; (RNAi) WBPaper00005654; 2 more
- C06E4.6: (RNAi) WBPaper00024497
- hmg-4: (RNAi) WBPaper00024497
- rpl-32: (RNAi) WBPaper00025054
- ubc-18: (RNAi) WBPaper00005931
- cdk-8: (RNAi) WBPaper00005599
- trmt-6: (RNAi) WBPaper00005599
- mcm-3: (RNAi) WBPaper00024497
- mrps-10: (RNAi) WBPaper00024497
- rpl-21: (RNAi) WBPaper00005654
- T08B2.15: (RNAi) WBPaper00006395
- byn-1 (Cell adhesion protein byn-1): (RNAi) WBPaper00005654; (RNAi) WBPaper00024497
- T24B8.7: (RNAi) WBPaper00025054
- B0412.7: (RNAi) WBPaper00004403; (RNAi) WBPaper00005654
- mup-2: (RNAi) WBPaper00024497
- W09C5.1 (Ribosome biogenesis protein NSA2 homolog): (RNAi) WBPaper00024497
- hel-1: (RNAi) WBPaper00005654
- hmgs-1: (RNAi) WBPaper00024497
- rab-1: (RNAi) WBPaper00005654; (RNAi) WBPaper00006395; (RNAi) WBPaper00025054
- F35C5.3: (RNAi) WBPaper00004651
- hcp-4: (RNAi) WBPaper00024497
- sft-4: (RNAi) WBPaper00025129
- emb-9: (RNAi) WBPaper00005654; (RNAi) WBPaper00006395; (RNAi) WBPaper00024681
- cox-7C: (RNAi) WBPaper00005659
- Y24D9A.10 (ncRNA): (RNAi) WBPaper00005654; (RNAi) WBPaper00006395
- gbf-1: (RNAi) WBPaper00005654
- atic-1: (RNAi) WBPaper00004651
- eat-4: (RNAi) WBPaper00025054
- rpl-14 (Large ribosomal subunit protein eL14): (RNAi) WBPaper00006395
- rpsa-1: (RNAi) WBPaper00004403; (RNAi) WBPaper00005654; (RNAi) WBPaper00006395
- sel-8: (RNAi) WBPaper00024497
- clh-2: (RNAi) WBPaper00004651
- ceh-91 (Homeobox domain-containing protein): (RNAi) WBPaper00024497
- cct-8: (RNAi) WBPaper00005654; (RNAi) WBPaper00025054
- kin-3: (RNAi) WBPaper00024497
- let-754: (RNAi) WBPaper00005654; (RNAi) WBPaper00024497
- gtf-2H4 (General transcription factor IIH subunit 4): (RNAi) WBPaper00024497
- F33C8.10: (RNAi) WBPaper00004651
- skr-9: (RNAi) WBPaper00005599
- rps-19: (RNAi) WBPaper00006395; (RNAi) WBPaper00025054
- his-73: (RNAi) WBPaper00006395
- trpa-1: (RNAi) WBPaper00004651
- ints-8: (RNAi) WBPaper00006395
- his-29: (RNAi) WBPaper00006395
- nhl-2: (RNAi) WBPaper00004651
- snu-13 (Small nuclear ribonucleoprotein associated homolog 13): (RNAi) WBPaper00025054
- knl-1: (RNAi) WBPaper00024497
- gld-2: (RNAi) WBPaper00004651; (RNAi) WBPaper00006395; (RNAi) WBPaper00025054
- rpl-37.1: (RNAi) WBPaper00025054
- glp-4: (RNAi) WBPaper00004651; (RNAi) WBPaper00024497
- F10D7.5: (RNAi) WBPaper00004651
- ubc-9: (RNAi) WBPaper00024497
- rpl-9: (RNAi) WBPaper00004403; (RNAi) WBPaper00005654
- ser-3 (G-protein coupled receptors family 1 profile domain-containing protein): (RNAi) WBPaper00004651
- bcas-2: (RNAi) WBPaper00005654
- his-34: (RNAi) WBPaper00006395
- sams-1: (RNAi) WBPaper00024497
- nol-58: (RNAi) WBPaper00024497
- rpl-36A: (RNAi) WBPaper00006395; (RNAi) WBPaper00024497
- fipr-1: (RNAi) WBPaper00004651
- ina-1 (Integrin alpha ina-1): (RNAi) WBPaper00024497
- rplp-0: (RNAi) WBPaper00006395; (RNAi) WBPaper00025054
- elt-2: (RNAi) WBPaper00005654
- F54E7.10 (ncRNA): (RNAi) WBPaper00005654
- hmg-3: (RNAi) WBPaper00024497
- spd-2 (Spindle-defective protein 2): (RNAi) WBPaper00024497
- pbs-5: (RNAi) WBPaper00006395
- rpn-8: (RNAi) WBPaper00004651; (RNAi) WBPaper00006395
- atp-1: (RNAi) WBPaper00006395
- cin-4: (RNAi) WBPaper00024497
- mcm-2: (RNAi) WBPaper00024497
- Y41E3.1: (RNAi) WBPaper00004651
- K12H4.3: (RNAi) WBPaper00024497
- chc-1: (RNAi) WBPaper00005654; (RNAi) WBPaper00006395
- cpb-3: (RNAi) WBPaper00004651
- rpc-25 (DNA-directed RNA polymerase III subunit RPC8): (RNAi) WBPaper00024497
- tpst-2: (RNAi) WBPaper00025054
- itr-1 (Inositol 1,4,5-trisphosphate receptor itr-1): (RNAi) WBPaper00005654; (RNAi) WBPaper00006395; (RNAi) WBPaper00024681
- cdk-1: (RNAi) WBPaper00005654; (RNAi) WBPaper00024497
- arch-1: (RNAi) WBPaper00024497
- skr-12: (RNAi) WBPaper00005599
- rps-17: (RNAi) WBPaper00006395
- T01H3.2: (RNAi) WBPaper00024925
- Y71H2AM.t1: (RNAi) WBPaper00004651
- egg-1: (RNAi) WBPaper00004651; (RNAi) WBPaper00005599
- rme-2: (RNAi) WBPaper00005599; (RNAi) WBPaper00005654; (RNAi) WBPaper00006395; 1 more
- pas-3: (RNAi) WBPaper00006395; (RNAi) WBPaper00024497
- vha-2: (RNAi) WBPaper00004403; (RNAi) WBPaper00025054
